# bone trabecula morphogenesis

Organism: Macaca mulatta
Source: Gene Ontology annotations
Aspect: biological process
Evidence codes: IEA electronic annotation

The process of shaping a trabecula in bone. A trabecula is a tissue element in the form of a small beam, strut or rod.

Genes annotated directly (2):
- RHOA (ras homolog family member A): involved in, IEA
- SEMA4D (semaphorin 4D): involved in, IEA

Further genes annotated to more specific terms (1):
FBN2

Identifier: GO:0061430
Parent terms: is a trabecula morphogenesis
Child terms with annotated genes: bone trabecula formation (1)
